GO term: positive regulation of synaptic transmission
Species: Sus scrofa
Database: Gene Ontology annotations
Description: Any process that activates or increases the frequency, rate or extent of synaptic transmission, the process of communication from a neuron to a target (neuron, muscle, or secretory cell) across a synapse.
Identifier: GO:0050806
Synonyms: up regulation of synaptic transmission; up-regulation of synaptic transmission; upregulation of synaptic transmission
Parent terms: is a positive regulation of cell communication; is a positive regulation of signaling; is a modulation of chemical synaptic transmission
Regulates: positively regulates chemical synaptic transmission
Child terms with annotated genes: positive regulation of neurotransmitter secretion (5); positive regulation of synaptic transmission, cholinergic (2); positive regulation of synaptic transmission, dopaminergic (2); positive regulation of synaptic transmission, GABAergic (5); positive regulation of synaptic transmission, glutamatergic (9); positive regulation of synaptic transmission, glycinergic (1); long-term synaptic potentiation (20); positive regulation of long-term synaptic potentiation (6); negative regulation of long-term synaptic depression (1)
Aspect: biological process
Evidence codes: IEA electronic annotation

Genes annotated directly: involved in, IEA (7):
KCTD13, SYT1, GRIK2, SORCS3, LGI1, IQSEC2, TNF

Further genes annotated to more specific terms (47):
- ADCY1 (adenylate cyclase 1)
- AGER (advanced glycosylation end-product specific receptor)
- AKAP5 (A-kinase anchoring protein 5)
- APP (amyloid beta precursor protein)
- ARRB2 (arrestin beta 2)
- BAIAP3 (BAI1 associated protein 3)
- BGLAP (bone gamma-carboxyglutamate protein)
- CACNG2 (calcium voltage-gated channel auxiliary subunit gamma 2)
- CACNG3 (calcium voltage-gated channel auxiliary subunit gamma 3)
- CACNG4 (calcium voltage-gated channel auxiliary subunit gamma 4)
- CACNG5 (calcium voltage-gated channel auxiliary subunit gamma 5)
- CACNG7 (calcium voltage-gated channel auxiliary subunit gamma 7)
- CACNG8 (calcium voltage-gated channel auxiliary subunit gamma 8)
- CCL2 (chemokine (C-C motif) ligand 2)
- CCR2 (C-C motif chemokine receptor 2)
- CHRD (chordin)
- CHRNA7 (cholinergic receptor nicotinic alpha 7 subunit)
- CRHR1 (corticotropin releasing hormone receptor 1)
- EPHB2 (EPH receptor B2)
- FLOT1 (flotillin 1)
- GPR158 (G protein-coupled receptor 158)
- GRIN2A (glutamate ionotropic receptor NMDA type subunit 2A)
- GRIN2B (glutamate ionotropic receptor NMDA type subunit 2B)
- GRIN2C (glutamate ionotropic receptor NMDA type subunit 2C)
- GRIN2D (glutamate ionotropic receptor NMDA type subunit 2D)
- KIF5B (kinesin family member 5B)
- MIR320 (microRNA mir-320)
- MIR324 (microRNA mir-324)
- MIR342 (microRNA mir-342)
- MIR421 (microRNA mir-421)
- MIR545 (microRNA mir-545)
- MIR95 (microRNA mir-95)
- MPP2 (MAGUK p55 scaffold protein 2)
- NALCN (sodium leak channel, non-selective)
- NFATC4 (nuclear factor of activated T cells 4)
- NLGN1 (neuroligin 1)
- NPS (neuropeptide S)
- NTRK2 (neurotrophic receptor tyrosine kinase 2)
- RGS14 (regulator of G protein signaling 14)
- SLC24A1 (solute carrier family 24 member 1)
- SLC24A2 (solute carrier family 24 member 2)
- SLC7A10 (solute carrier family 7 member 10)
- SLC8A3 (solute carrier family 8 member A3)
- SQSTM1 (sequestosome 1)
- STX4 (syntaxin 4)
- SYT12 (synaptotagmin 12)
- ZDHHC3 (zinc finger DHHC-type palmitoyltransferase 3)
